Organism: Rattus norvegicus
Source: Rat Genome Database disease ontology annotations
Evidence codes: ISO sequence orthology; ISS sequence or structural similarity

Genes annotated directly (1):
- Afg3l2 (AFG3 like matrix AAA peptidase subunit 2): ISO from CTD; ISO from OMIM; ISO from ClinVar PMID:20208537; 7 more

Disease: spinocerebellar ataxia 28
An autosomal dominant cerebellar ataxia that is characterized by progressive ataxia, dysarthria, hyperreflexia, ophthalmoparesis, nystagmus and ptosis, and has material basis in mutation in the AFG3L2 gene.
Identifier: DOID:0050977
Synonyms: SCA28; spinocerebellar ataxia type 28
Parent terms: is a autosomal dominant cerebellar ataxia
